Organism: Homo sapiens
Source: GeneSigDB
Tissue: Viral
Study organism: Human
Platform: affy_HuGeneFL
Source paper: PMID 17970077, Table21

Genes (7):
- SGK1 (serum/glucocorticoid regulated kinase 1)
- HLA-DPB1 (major histocompatibility complex, class II, DP beta 1)
- TMSB4X (thymosin beta 4 X-linked)
- HCLS1 (hematopoietic cell-specific Lyn substrate 1)
- HLA-DRA (major histocompatibility complex, class II, DR alpha)
- MKNK1 (MAPK interacting serine/threonine kinase 1)
- HLA-DRB1 (major histocompatibility complex, class II, DR beta 1)

Signature: Viral_Uchimura07_7genes
Table II. Genes common to 6 virtual cohorts; 7 genes commonly listed among the 6 geographic virtual cohorts  3 (42.9%) of which were HLA family genes (HLA-DRB1  HLA-DRA and HLA-DPB1). Expression levels of all 7 genes were lower (0.67- to 0.41-fold) in HCC with early IHR than in HCC without recurrence
